Set: PMC2804071__F4
Species: Homo sapiens
Database: Harmonizome dataset PFOCR Pathway Figure Associations 2023
Description: Joubert syndrome: insights into brain development, cilium biology and complex disease (Pathway Figure Optical Character Recognition, )
Study: PMC2804071
Link: https://pfocr.wikipathways.org/figures/PMC2804071__F4.html
Set type: pathway

Genes (12):
ARL13B, NPHP1, CC2D2A, RPGR, BBS1, RPGRIP1L, NPHP4, BBS4, SHH, LEF1, CEP290, PDGFRA
